Organism: Mus musculus
Source: miEAA, miRWalk GO mature

microRNAs (1):
mmu-miR-27a-3p

microRNA set: GO0010887 negative regulation of cholesterol storage
